PRR3 (Homo sapiens): relations recorded in MSigDB transcription factor motif sets

PRR3 has its expression controlled by ATF2; ATF3; ATF4; CREB1; E4F1; EGR2; EGR3; EGR4; JUN; MEIS1; MYB; MYC; RFX1; SP1; TCF3; TFAP2A; TFAP2C.